Gene set: asphyxiating thoracic dystrophy
Species: Homo sapiens
Database: Harmonizome dataset DISEASES Text-mining Gene-Disease Association Evidence Scores
Description: OMIM mapping confirmed by DO. [SN]. (Human Disease Ontology, DOID_0050592)
Set type: disease
Association: gene-disease associations from automated text-mining of biomedical literature
Measurement: association by text-mining

Genes (39):
- IFT80 (intraflagellar transport 80)
- DYNC2H1 (dynein cytoplasmic 2 heavy chain 1)
- IFT140 (intraflagellar transport 140)
- WDR19 (WD repeat domain 19)
- ARL13B (ARF like GTPase 13B)
- TTC21B (tetratricopeptide repeat domain 21B)
- DYNC2I2 (dynein 2 intermediate chain 2)
- WDR35 (WD repeat domain 35)
- DYNC2I1 (dynein 2 intermediate chain 1)
- CSPP1 (centrosome and spindle pole associated protein 1)
- DXO (decapping exoribonuclease)
- EVC (EvC ciliary complex subunit 1)
- POC1B (POC1 centriolar protein B)
- IFT172 (intraflagellar transport 172)
- INVS (inversin)
- NEK1 (NIMA related kinase 1)
- GLI2 (GLI family zinc finger 2)
- CC2D2A (coiled-coil and C2 domain containing 2A)
- NPHP1 (nephrocystin 1)
- TTC8 (tetratricopeptide repeat domain 8)
- TMEM67 (transmembrane protein 67)
- EVC2 (EvC ciliary complex subunit 2)
- DYNLL1 (dynein light chain LC8-type 1)
- OFD1 (OFD1 centriole and centriolar satellite protein)
- RPGRIP1L (RPGRIP1 like)
- AHI1 (Abelson helper integration site 1)
- FOXM1 (forkhead box M1)
- FMN1 (formin 1)
- BBS4 (Bardet-Biedl syndrome 4)
- SBDS (SBDS ribosome maturation factor)
- CEP290 (centrosomal protein 290)
- IFT122 (intraflagellar transport 122)
- HNF1B (HNF1 homeobox B)
- NOTCH1 (notch receptor 1)
- GLI1 (GLI family zinc finger 1)
- FLNA (filamin A)
- ACAN (aggrecan)
- ADCY2 (adenylate cyclase 2)
- SHH (sonic hedgehog signaling molecule)
